# DNA geometric change (GO:0032392)

Organism: Danio rerio
Source: FishEnrichr library GO Biological Process 2018
Set type: genes annotated to a Gene Ontology biological process

Genes (13):
- blm (BLM RecQ like helicase)
- ddx11 (DEAD/H-box helicase 11)
- nbn (nibrin)
- pif1 (PIF1 5'-to-3' DNA helicase homolog (S. cerevisiae))
- rad50 (RAD50 homolog, double strand break repair protein)
- recql (RecQ helicase-like)
- recql4 (RecQ helicase-like 4)
- recql5 (RecQ helicase-like 5)
- rtel1 (regulator of telomere elongation helicase 1)
- smarcal1 (SWI/SNF related, matrix associated, actin dependent regulator of chromatin, subfamily a-like 1)
- wrn (WRN RecQ like helicase)
- wrnip1 (WRN helicase interacting protein 1)
- zranb3 (zinc finger, RAN-binding domain containing 3)
